microRNA set: NADP catabolic process (GO:0006742)
Species: Mus musculus
Database: miEAA, GO Annotations indirect mature

microRNAs (6):
- mmu-miR-709
- mmu-miR-137-3p
- mmu-miR-1199-5p
- mmu-miR-1264-3p
- mmu-miR-298-5p
- mmu-miR-448-3p
